Gene list: CJM
Species: Homo sapiens
Database: Harmonizome dataset DepMap CRISPR Gene Dependency
Description: Melanoma cell line (Cancer Dependency Map)
Link: https://depmap.org/portal/cell_line/ACH-000458
Set type: cell line
Association: gene-cell line associations by sensitivity of cell line to gene knockdown
Measurement: relative cell proliferation

Genes (292):
DLX4, FAM162B, HRAS, DUOX2, RNASEH1, USP54, SEMA3F, CILP2, SLC25A45, SVIL, PEX14, TRNP1, EEF2K, TRPV1, KANSL1L, SLC22A12, TP53BP1, SEMA3G, LBX1, MS4A10, NR1I2, DNAJC18, TIAL1, QTRT1, DOCK6,
DGCR6, RPL22L1, NFIB, RERG, IL36A, SLC6A7, FBXO46, PLPPR5, ZNF706, PCDH20, PID1, C3orf18, CKAP2L, SUCO, SLC22A11, AVPR1B, SLC4A1, SAMD4A, DMKN, ZBTB8B, ARRDC2, SHISAL2A, SPOP, IL1R2, FZD5,
NIBAN3, BARHL1, TP63, KLF17, MYD88, NOD1, GAL3ST3, MPST, ANKRD33B, NME6, H3C2, GOLM2, ZNF879, R3HCC1, MRGPRX4, MEOX2, SYNGR1, FAM167A, INPP5F, TMEM158, FBXO42, ATF7, GLRX, IL12RB2, ABHD15,
SLC22A10, PTH2, OLIG2, SLC18A3, MTMR12, TBX21, WNT9B, TRIM72, ZNF181, GAD1, JTB, GPALPP1, CEP152, WDR59, KRT6B, INHBB, FAM181B, CCDC142, SDR9C7, GJD3, PARN, ATP8A2, SLF1, LRFN1, FBXL12,
PRRT1, FTL, WDR4, OGFOD1, TGM4, CCDC6, OR2K2, ZNF462, CELA1, CROCC, AKAP8L, ADGRF5, LYZL6, ZNF224, CCDC51, SLC5A5, SGSM2, FAR1, LHB, SIGLEC10, SSR4, PAQR5, TGFB3, VIT, MEOX1,
RASL10A, MTFR1, OR10A4, RHOC, TMEM151A, TMEM139, ZNF428, OR2B2, FKBP11, CREB3L1, MYL1, OXT, EHBP1L1, CTRB2, DNAJC2, CLNK, GNAT1, CHRNA1, SLMAP, FAM171A2, DDX19A, GADD45GIP1, KRTAP9-8, STUM, FBXL18,
MRPL44, LHFPL1, RIPOR3, CCT8L2, UBASH3A, CDC42BPB, RRP36, USF1, PGLS, COL6A6, ADAT2, GOLGA7B, GUCY2D, SRPX, DEFB135, PDE1B, KHDRBS2, IQCN, ADAMTS9, EIF3L, KRTAP9-9, SERPINA4, GSC, TEAD2, ZC3H4,
CRX, RDH8, PIANP, TMEM260, SEC14L4, RIF1, ORAI2, MARK2, TCL1A, PMM2, IVD, HHLA2, GMEB1, TMEM174, LYPD4, PSD2, ZFP3, HSD17B11, OR6A2, TAPT1, CIZ1, CATSPERH, THOP1, FBXL8, POR,
TARBP1, USF2, PITRM1, KRTDAP, TAC3, FIGLA, KRTAP1-1, SCGB1D2, MORF4L1, FSTL5, RRAD, CALHM3, USP18, YIPF7, CCER2, MS4A14, OR6V1, DLX1, CTXN3, ORM1, HDAC6, ACP2, DPP7, H1-1, CACNA1A,
ZNF76, FMO1, GATB, RPIA, CTC1, TADA1, HSPA14, RHPN1, MRPS17, TUFM, CEP55, MAP10, ASRGL1, ANAPC13, CTXN1, NPVF, CTSW, EIF5B, DLK1, PDPR, WAPL, CAPN11, RNF208, PRCC, H3C1,
FGL1, SNX3, CD276, IL37, MRPS9, RBM33, CARMIL2, TNFSF9, NLRP1, POLG2, DUSP8, FOXA3, STARD7, FEV, KCTD17, DNTT, SPINDOC, PINX1, GPR19, OR2H2, RDH13, SMIM14, PNISR, MRPL19, CARD9,
SULF2, AOC3, GLMN, FKBPL, CDK5RAP3, RBP4, MS4A5, PEX6, RPA4, ERAL1, HIKESHI, TADA2B, GFM2, CLK3, TEX11, HLA-B, C18ORF21
